# GO0006260 dna replication

Organism: Homo sapiens
Source: miEAA, miRWalk GO mature

microRNAs (152):
hsa-miR-31-3p, hsa-miR-98-5p, hsa-miR-193b-3p, hsa-miR-197-3p, hsa-miR-122-5p, hsa-miR-145-5p, hsa-miR-361-3p, hsa-miR-744-5p, hsa-miR-449b-5p, hsa-let-7f-5p, hsa-let-7a-5p, hsa-miR-17-5p, hsa-miR-223-3p, hsa-miR-26b-5p, hsa-miR-423-5p, hsa-miR-205-5p, hsa-miR-652-3p, hsa-miR-342-3p, hsa-miR-26a-5p, hsa-miR-1914-5p, hsa-miR-769-3p, hsa-miR-19b-3p, hsa-miR-1260b, hsa-miR-100-5p, hsa-miR-29a-3p,
hsa-miR-30a-3p, hsa-miR-30b-5p, hsa-miR-943, hsa-miR-18a-5p, hsa-miR-324-3p, hsa-miR-500a-5p, hsa-miR-18a-3p, hsa-miR-181b-5p, hsa-miR-23a-3p, hsa-miR-133a-3p, hsa-miR-29b-3p, hsa-miR-217-5p, hsa-miR-216a-5p, hsa-miR-32-5p, hsa-miR-15b-5p, hsa-miR-30e-3p, hsa-let-7d-5p, hsa-miR-339-5p, hsa-miR-132-3p, hsa-miR-320a-3p, hsa-miR-199b-5p, hsa-miR-186-3p, hsa-miR-19a-3p, hsa-miR-181c-5p, hsa-miR-10a-5p,
hsa-miR-505-3p, hsa-miR-590-3p, hsa-miR-142-3p, hsa-miR-138-5p, hsa-miR-125b-5p, hsa-miR-130b-3p, hsa-miR-9-5p, hsa-miR-25-3p, hsa-miR-424-5p, hsa-miR-199a-3p, hsa-miR-196a-5p, hsa-miR-99a-5p, hsa-miR-221-3p, hsa-miR-503-5p, hsa-miR-324-5p, hsa-miR-194-5p, hsa-miR-423-3p, hsa-miR-10b-5p, hsa-miR-296-3p, hsa-miR-877-5p, hsa-miR-331-3p, hsa-miR-106a-5p, hsa-miR-34a-5p, hsa-miR-650, hsa-miR-1249-3p,
hsa-miR-1301-3p, hsa-let-7e-5p, hsa-miR-186-5p, hsa-miR-376a-3p, hsa-let-7b-5p, hsa-miR-185-5p, hsa-miR-1-3p, hsa-miR-1180-3p, hsa-miR-501-3p, hsa-miR-92a-3p, hsa-miR-183-5p, hsa-miR-16-5p, hsa-miR-373-3p, hsa-miR-21-5p, hsa-miR-484, hsa-miR-425-5p, hsa-miR-378a-5p, hsa-miR-27a-3p, hsa-miR-455-3p, hsa-miR-99b-5p, hsa-miR-146b-3p, hsa-miR-3200-3p, hsa-miR-30c-5p, hsa-let-7g-5p, hsa-miR-103a-3p,
hsa-miR-199a-5p, hsa-miR-501-5p, hsa-miR-146a-5p, hsa-miR-421, hsa-miR-1296-5p, hsa-miR-24-3p, hsa-miR-92b-3p, hsa-miR-106b-3p, hsa-miR-15a-5p, hsa-miR-31-5p, hsa-miR-449a, hsa-let-7c-5p, hsa-miR-222-3p, hsa-miR-1226-3p, hsa-miR-22-3p, hsa-miR-124-3p, hsa-miR-30a-5p, hsa-miR-215-5p, hsa-miR-302d-3p, hsa-miR-224-5p, hsa-miR-375-3p, hsa-miR-23b-3p, hsa-let-7b, hsa-miR-625-5p, hsa-miR-33a-5p,
hsa-miR-181a-5p, hsa-miR-708-5p, hsa-miR-148b-3p, hsa-miR-760, hsa-miR-192-5p, hsa-miR-195-5p, hsa-miR-143-3p, hsa-miR-128-3p, hsa-miR-20a-5p, hsa-miR-107, hsa-miR-106b-5p, hsa-miR-7-5p, hsa-miR-615-3p, hsa-miR-885-5p, hsa-miR-96-5p, hsa-let-7i-5p, hsa-miR-93-5p, hsa-miR-155-5p, hsa-miR-93-3p, hsa-miR-505-5p, hsa-miR-361-5p, hsa-miR-335-5p, hsa-miR-663a, hsa-miR-149-5p, hsa-miR-1229-3p,
hsa-miR-101-3p, hsa-miR-877-3p
